Disease: pulmonary embolism
Species: Mus musculus
Database: Alliance of Genome Resources disease annotations
Description: An artery disease characterized by a blockage of the main artery of the lung or one of its branches by a substance that has travelled from elsewhere in the body, e.g. a blood clot.
Identifier: DOID:9477
Synonyms: pulmonary artery embolism; pulmonary embolisms; pulmonary embolus; pulmonary thromboembolism; pulmonary thromboembolisms
Parent terms: is a pulmonary artery disease; is a Embolism
Child terms with annotated genes: Schimke immuno-osseous dysplasia (1)
Evidence codes: IEA electronic annotation

Associated genes (24):
- Bhmt (betaine-homocysteine methyltransferase): implicated via orthology, IEA based on BHMT (Hsa)
- Ccl2 (C-C motif chemokine ligand 2): marker via orthology, IEA based on Ccl2 (Rno)
- Ccn2 (cellular communication network factor 2): marker via orthology, IEA based on Ccn2 (Rno)
- Cx3cl1 (C-X3-C motif chemokine ligand 1): marker via orthology, IEA based on Cx3cl1 (Rno)
- Cx3cr1 (C-X3-C motif chemokine receptor 1): marker via orthology, IEA based on Cx3cr1 (Rno)
- Dab2ip (disabled 2 interacting protein): implicated via orthology, IEA based on DAB2IP (Hsa)
- Edn1 (endothelin 1): marker via orthology, IEA based on Edn1 (Rno)
- F13a1 (coagulation factor XIII, A1 subunit): implicated via orthology, IEA based on F13A1 (Hsa)
- F2 (coagulation factor II): implicated via orthology, IEA based on F2 (Hsa)
- F3 (coagulation factor III, tissue factor): marker via orthology, IEA based on F3 (Rno)
- F5 (coagulation factor V): implicated via orthology, IEA based on F5 (Hsa)
- Fga (fibrinogen alpha chain): marker via orthology, IEA based on Fga (Rno)
- Fgb (fibrinogen beta chain): marker via orthology, IEA based on Fgb (Rno)
- Fgg (fibrinogen gamma chain): marker via orthology, IEA based on Fgg (Rno)
- Fto (FTO alpha-ketoglutarate dependent dioxygenase): implicated via orthology, IEA based on FTO (Hsa)
- Gc (vitamin D binding protein): marker via orthology, IEA based on Gc (Rno)
- Hp (haptoglobin): marker via orthology, IEA based on HP (Hsa), Hp (Rno)
- Mmp2 (matrix metallopeptidase 2): implicated via orthology, IEA based on Mmp2 (Rno)
- Mmp9 (matrix metallopeptidase 9): implicated via orthology, IEA based on Mmp9 (Rno)
- Nos3 (nitric oxide synthase 3, endothelial cell): marker via orthology, IEA based on Nos3 (Rno)
- Nppb (natriuretic peptide type B): marker via orthology, IEA based on NPPB (Hsa)
- Proc (protein C): marker via orthology, IEA based on PROC (Hsa)
- Tbxas1 (thromboxane A synthase 1, platelet): implicated via orthology, IEA based on Tbxas1 (Rno)
- Vcam1 (vascular cell adhesion molecule 1): marker via orthology, IEA based on Vcam1 (Rno)

Further genes annotated to more specific terms (1):
Smarcal1
